PMC3815156-pone.0079298.s005.xlsx-Sheet1-Supplement Table3 List Of 685 Differentially And Uniquely Expressed Genes In HER2 Tumors ERBB2
Homo sapiens, Enrichr library Rummagene kinases

Study: PMC3815156
Set type: gene sets mined from supplementary tables of open-access papers
Resource: https://rummagene.com/

Genes (664):
ABCB8, ABHD13, ABHD17A, ABHD5, ABHD8, ABITRAM, ABRAXAS2, ACAP2, ACBD3, ADAT3, ADSS2, AGTPBP1, AHCTF1, AIDA, AIMP1, AKT2, ALG12, ALX3, AMOTL2, ANAPC10, ANKRD9, AP2A2, AP5M1, API5, ARHGEF17,
ARL13B, ARL5A, ARL5B, ARMC1, ARMC10, ARMC5, ARMC8, ARSA, ASNSD1, ATF1, ATG2A, ATG4B, ATG4C, ATN1, ATP11C, ATP6AP2, ATP6V0C, ATP6V1D, ATXN2L, B3GAT3, B3GNT2, B9D1, BCAS2, BCL3, BCLAF1,
BECN1, BICRA, BIRC2, BLZF1, BNIP2, BRCC3, BRD7, BROX, BTBD1, BTBD2, C1QTNF12, C2CD4A, CAAP1, CAB39, CAMTA2, CAPN10, CAPN15, CAPZA2, CASKIN1, CASP3, CASP8AP2, CBARP, CBFB, CC2D1A, CCAR1,
CCDC90B, CCSAP, CD151, CD226, CDC40, CDC42SE2, CDC73, CDKN2AIP, CEBPZ, CEP57, CEPT1, CHID1, CHMP2B, CHUK, CIC, CITED4, CIZ1, CKLF, CLPX, CMPK1, CMTM6, CMTR2, CNEP1R1, CNOT2, CNTROB,
COP1, COPB1, COPB2, COPS2, COPS4, COQ10B, COQ5, COQ8B, CREB1, CRLF3, CSNK1G2, CTBP1, CTDNEP1, CTF1, CTR9, CUL3, CUL4B, CWC22, CWC27, CWF19L2, CYB5R4, CYLD, DCK, DCLRE1A, DCUN1D1,
DDX18, DDX3X, DDX52, DDX6, DEXI, DGKQ, DHX34, DLD, DLGAP4, DMWD, DNAAF10, DNAJC10, DNAJC28, DOCK6, DPH1, DPH3, DPH3P1, DPM1, DTD2, DUS4L, DXO, DYNC1LI1, DYNLT4, DYRK2, EAF2,
EFR3A, EIF2AK3, EME2, EML3, EML4, ENAH, ENG, ERGIC2, ESF1, EXOC5, FAAP100, FAM174C, FAM217B, FASTKD2, FBRSL1, FBXL4, FBXO11, FBXO28, FBXO48, FBXW9, FHIP2B, FIG4, FOXN2, FPGS, FSD1L,
FYTTD1, G2E3, GAK, GALNT1, GATD1, GEN1, GFM1, GGACT, GGCT, GGNBP2, GMCL1, GMCL2, GMFB, GNA13, GNPAT, GOLGA4, GOLT1B, GON7, GOSR1, GPALPP1, GPATCH11, GPATCH2, GPN3, GPR137B, GXYLT1,
HAT1, HAUS2, HDAC7, HIBCH, HIVEP3, HMGB1, HNRNPLL, HSPA13, HYCC2, IBTK, IFNAR1, IFT20, ILK, ING3, INPP4A, INPP5E, INTS8, IRF2BP1, KATNA1, KATNBL1, KDELR1, KDM6B, KIF5B, KIFAP3, KLHL20,
KRABD5, LACC1, LAMB2, LARP1B, LARP7, LCAT, LDAH, LDLRAD2, LENG8, LENG9, LEO1, LEPROTL1, LMAN1, LMF2, LRFN3, LRFN4, LRP10, LRPPRC, LRRC40, LRRC73, LSM5, LTB4R, LTBP3, LTBP4, LYPLA1,
LYSMD3, LZTS2, MAGT1, MANEA, MAP1S, MAP3K10, MAP3K11, MAP3K6, MAPK7, MARCHF7, MAT2B, MATR3, MBD4, MED1, MED16, MED25, MED4, MEN1, METTL6, MFF, MFN1, MGRN1, MICALL2, MIER1, MIER2,
MIOS, MLLT1, MLST8, MNT, MOB1A, MOB4, MOSPD1, MPG, MROH1, MRPL1, MRPL30, MRPL42, MRPL45, MRPS18C, MRPS31, MSL1, MTA1, MTDH, MTERF1, MTHFS, MTM1, MVB12A, NAE1, NAGS, NCKAP5L,
NCOR2, NDOR1, NDUFAF7, NDUFB3, NEK7, NELFA, NEMF, NEURL4, NFATC3, NGLY1, NIPSNAP3A, NIPSNAP3B, NKAPD1, NLGN2, NLRX1, NMD3, NOC3L, NOC4L, NPAS1, NPRL3, NSMF, NSRP1, NT5C1B, NT5C1B-RDH14, NUBP2,
NUDT21, NUFIP2, NUP107, NUP133, NUP42, NUP54, OBI1, OLA1, OPA1, ORC4, ORC5, OSBPL11, OSTC, OSTM1, OXSM, PAPOLG, PAXBP1, PCNP, PDCL, PER1, PEX10, PEX13, PFDN4, PGAP6, PGGT1B,
PGP, PHF6, PHIP, PHRF1, PHTF2, PICK1, PIDD1, PIGA, PIK3CA, PIP5K1C, PIP5KL1, PLEKHG2, PMPCB, PMS1, PNKP, PNPLA8, POLL, POLR1F, PP2D1, PPDPF, PPIG, PPIL4, PPP1CC, PPP1R2, PPP1R2B,
PPP1R2P1, PPP4R2, PPP4R3A, PPP4R3B, PPP6R2, PPP6R3, PPT2, PPWD1, PRAF2, PRELID3B, PRICKLE3, PRKAA1, PRKACA, PRMT9, PRP4K, PRPF40A, PRR12, PSMC6, PTCD3, PTDSS2, PTOV1, PTPN23, PTPN4, PUS7L, PYROXD1,
RAB10, RAB11B, RAB22A, RAB3GAP2, RAB5A, RABGAP1L, RANBP2, RAP1A, RAP1B, RAP1BL, RAP2C, RAVER1, RB1CC1, RBAK, RBCK1, RBM18, RBM27, RBM41, RBM45, RCHY1, RELA, REXO1, RFNG, RFX1, RHOT2,
RIF1, RINT1, RIOK2, RLF, RMP64, RNF149, RNF20, RNF6, RNGTT, RNH1, RNPEPL1, RO60, RPAP2, RPAP3, RPE, RPEL1, RPS6KC1, RPUSD1, RRM2B, RRN3, RRN3P2, RSBN1L, RSF1, RTEL1, RUSC2,
RWDD3, SACM1L, SAMTOR, SANBR, SBNO2, SCAMP4, SCAP, SCAPER, SCFD1, SCLT1, SCOC, SCP2, SCRN3, SCYL1, SCYL2, SDAD1, SDE2, SDHAF2, SEC22A, SELENOO, SEPTIN7, SETD1A, SETD1B, SF1, SF3A2,
SIKE1, SKIC2, SLC12A1, SLC25A22, SLC30A5, SLC30A6, SLC33A2, SLC35A5, SLC35B3, SLC37A3, SLC38A10, SLC61A1, SLC75A1, SMAP1, SMARCE1, SMC3, SMC6, SMCHD1, SMIM15, SMPD4, SNAPC2, SNAPC4, SNX14, SNX6, SORBS3,
SP2, SPAST, SPATC1L, SPHK2, SPNS1, SPPL2A, SPRTN, SPTY2D1, SRBD1, SRFBP1, SRP54, SRSF10, SSR1, STAG2, STK4, STRN4, STUB1, STX6, STYX, SUZ12, SYPL1, SYVN1, SZT2, TAF6L, TANK,
TAOK2, TARS3, TBC1D10A, TBC1D10B, TBC1D23, TBC1D25, TBK1, TBL3, TC2N, TCAIM, TCEA1, TCF25, TEFM, TEKTIP1, TENT4B, TGDS, TGFBR1, THAP1, THAP12, THOC2, THUMPD3, TIGD5, TIPRL, TLK1, TM9SF2,
TM9SF3, TMED2, TMED5, TMEM115, TMEM123, TMEM126B, TMEM129, TMEM167A, TMEM170A, TMEM222, TMEM259, TMEM263, TMEM87B, TMX1, TNK2, TNRC18, TOMM70, TOP2B, TOPORS, TPGS1, TPMT, TPR, TRAM1, TRIP11, TRMT10A,
TRMT1L, TRNT1, TRUB1, TSR3, TTC33, TTF1, TUT7, TXNDC12, TXNDC9, TYK2, U2SURP, UBA3, UBALD1, UBE2D1, UBE2E1, UBE2J1, UBE2Q2, UBE3A, UBXN4, UBXN6, UFL1, UHMK1, UPRT, USO1, USP15,
USP16, USP25, USP3, USP45, USP47, USP8, UTP6, VMA21, VPS41, VRK2, WAPL, WASHC4, WDR13, WDR26, WDR48, WDR6, WDR75, WIZ, XPO1, XRCC3, XRCC4, YAF2, YIPF4, YTHDF3, ZBTB11,
ZBTB21, ZBTB33, ZBTB45, ZBTB6, ZBTB7A, ZC3H15, ZC3H3, ZC3H8, ZCCHC10, ZCCHC9, ZDHHC20, ZDHHC24, ZFAND6, ZFP1, ZFPM1, ZFR, ZFYVE27, ZHX1, ZMPSTE24, ZMYM1, ZNF143, ZNF148, ZNF266, ZNF280C, ZNF414,
ZNF561, ZNF562, ZNF580, ZNF598, ZNF628, ZNF638, ZNF644, ZNF654, ZNF670, ZNF770, ZNF880, ZNHIT2, ZNHIT3, ZZZ3
